# N-(1-methyl-5-indolyl)-N'-(3-methyl-5-isothiazolyl)urea

Organism: Homo sapiens
Source: Harmonizome dataset CTD Gene-Chemical Interactions
Set type: chemical
Association: gene-chemical associations by manual literature curation
Measurement: association by literature curation

Genes (7):
BAX, BCL2, CASP3, HTR2B, MAPK1, MAPK3, PLA2G4A

Link: http://ctdbase.org/detail.go?type=chem&acc=C092756
